phenylalanine 4-monooxygenase activity
Bos taurus, Gene Ontology annotations

Catalysis of the reaction: L-phenylalanine + tetrahydrobiopterin + O2 = L-tyrosine + 4-alpha-hydroxytetrahydrobiopterin.

Identifier: GO:0004505
Synonyms: phenylalanine hydroxylase activity
Parent terms: is a oxidoreductase activity, acting on paired donors, with incorporation or reduction of molecular oxygen, reduced pteridine as one donor, and incorporation of one atom of oxygen
Aspect: molecular function
Evidence codes: IBA biological aspect of ancestor; IEA electronic annotation; ISS sequence or structural similarity

Genes annotated directly (2):
- PCBD1 (pterin-4 alpha-carbinolamine dehydratase 1): enables, IEA
- PAH (phenylalanine hydroxylase): enables, IEA; ISS; IBA
